# metal ion transport (GO:0030001)

Organism: Caenorhabditis elegans
Source: WormEnrichr library GO Biological Process GeneRIF
Set type: genes linked to the term through PubMed papers that mention both

Genes (13):
- calu-1 (EF-hand domain-containing protein;Reticulocalbin-3)
- ced-3 (Cell death protein 3 subunit p17)
- ced-4 (Cell death protein 4)
- dlk-1 (Mitogen-activated protein kinase kinase kinase dlk-1)
- fln-1 (Calponin-homology (CH) domain-containing protein;FiLamiN (actin binding protein) homolog)
- kin-1 (cAMP-dependent protein kinase catalytic subunit)
- mcu-1 (Calcium uniporter protein, mitochondrial)
- mir-786 (ncRNA)
- nlp-40 (Peptide P4)
- osm-9 (Ion transport domain-containing protein)
- plc-1 (1-phosphatidylinositol 4,5-bisphosphate phosphodiesterase epsilon-1;Phosphoinositide phospholipase C)
- slo-2 (RCK N-terminal domain-containing protein)
- ttm-1 (Zinc transporter ttm-1)
